Organism: Homo sapiens
Source: Enrichr library DisGeNET
Set type: genes associated with a disease
Resource: https://www.disgenet.org

Genes (25):
- MYCN (MYCN proto-oncogene, bHLH transcription factor)
- HMGN5 (high mobility group nucleosome binding domain 5)
- MDM4 (MDM4 regulator of p53)
- BMI1 (BMI1 proto-oncogene, polycomb ring finger)
- SRI (sorcin)
- PDLIM7 (PDZ and LIM domain 7)
- NFE2L2 (NFE2 like bZIP transcription factor 2)
- PIK3CB (phosphatidylinositol-4,5-bisphosphate 3-kinase catalytic subunit beta)
- NUAK2 (NUAK family kinase 2)
- NES (nestin)
- EPCAM (epithelial cell adhesion molecule)
- PIK3CD (phosphatidylinositol-4,5-bisphosphate 3-kinase catalytic subunit delta)
- PIK3CG (phosphatidylinositol-4,5-bisphosphate 3-kinase catalytic subunit gamma)
- PIK3CA (phosphatidylinositol-4,5-bisphosphate 3-kinase catalytic subunit alpha)
- KRT8 (keratin 8)
- BMP2 (bone morphogenetic protein 2)
- ABCB1 (ATP binding cassette subfamily B member 1)
- PROM1 (prominin 1)
- IL1B (interleukin 1 beta)
- MVP (major vault protein)
- ABCC1 (ATP binding cassette subfamily C member 1 (ABCC1 blood group))
- TPX2 (TPX2 microtubule nucleation factor)
- MSH3 (mutS homolog 3)
- AKT1 (AKT serine/threonine kinase 1)
- ERBB2 (erb-b2 receptor tyrosine kinase 2)

Gene list: Increased drug resistance
